Disease: autosomal dominant Emery-Dreifuss muscular dystrophy 2
Species: Xenopus laevis
Database: Alliance of Genome Resources disease annotations
Description: An Emery-Dreifuss muscular dystrophy that has material basis in an autosomal dominant mutation of the LMNA gene on chromosome 1q22.
Identifier: DOID:0070247
Synonyms: autosomal dominant limb-girdle muscular dystrophy type 1B; EDMD2; EMD2; Emery Dreifuss muscular dystrophy 2; Emery-Dreifuss muscular dystrophy, autosomal dominant; Hauptmann-Thannhauser muscular dystrophy
Parent terms: is a autosomal dominant limb-girdle muscular dystrophy; is a Autosomal Emery-Dreifuss Muscular Dystrophy
Evidence codes: IEA electronic annotation

Associated genes (2):
- lmna.L (lamin A/C L homeolog): implicated via orthology, IEA based on LMNA (Hsa)
- lmna.S (lamin A/C S homeolog): implicated via orthology, IEA based on LMNA (Hsa)
